Organism: Homo sapiens
Source: miEAA, NPInter mature

microRNAs (56):
hsa-miR-1178-3p, hsa-miR-1244, hsa-miR-142-3p, hsa-miR-145-3p, hsa-miR-154-3p, hsa-miR-181b-3p, hsa-miR-186-3p, hsa-miR-205-3p, hsa-miR-2115-3p, hsa-miR-218-1-3p, hsa-miR-25-3p, hsa-miR-27a-3p, hsa-miR-27b-3p, hsa-miR-298, hsa-miR-299-3p, hsa-miR-30b-3p, hsa-miR-30d-3p, hsa-miR-30e-3p, hsa-miR-3129-5p, hsa-miR-3144-3p, hsa-miR-3148, hsa-miR-325, hsa-miR-340-3p, hsa-miR-340-5p, hsa-miR-361-3p,
hsa-miR-362-5p, hsa-miR-375-3p, hsa-miR-376a-3p, hsa-miR-376b-3p, hsa-miR-384, hsa-miR-4262, hsa-miR-4328, hsa-miR-487a-3p, hsa-miR-500b-5p, hsa-miR-513a-3p, hsa-miR-520d-3p, hsa-miR-524-3p, hsa-miR-543, hsa-miR-545-3p, hsa-miR-548a-5p, hsa-miR-548b-3p, hsa-miR-548c-3p, hsa-miR-548d-3p, hsa-miR-548g-3p, hsa-miR-548h-5p, hsa-miR-548i, hsa-miR-548j-5p, hsa-miR-548n, hsa-miR-548w, hsa-miR-554,
hsa-miR-559, hsa-miR-5590-3p, hsa-miR-587, hsa-miR-641, hsa-miR-7-2-3p, hsa-miR-92a-1-5p

microRNA set: VBP1
